# MOG-G-UVW

Organism: Homo sapiens
Source: Harmonizome dataset COSMIC Cell Line Gene Mutation Profiles
Set type: cell line
Association: gene-cell line associations by mutation of gene in cell line
Measurement: gene mutation by data aggregation

disease: astrocytoma, anaplastic (Cell Line Ontology, CLO_0007818)

Genes (363):
ABCA1, ABCC3, ABCC5, ACSM5, ADAMTS17, ADAMTS19, ADAMTSL4, ADGRF2P, ADGRG3, ADGRG6, AFDN, AGRN, ALG10B, ALMS1, AMDHD2, ANGPT1, ANKAR, ANKRD13A, ANKS1B, APOH, ARL16, ARMC1, ARNT2, ARPC3, ARVCF,
ATP10B, ATP8B4, ATXN3, B4GALT2, BANK1, BCHE, BMP7, BPTF, BRD1, BRDT, BRWD1, CACNA1B, CALML3, CAMSAP2, CAMTA1, CAPN11, CASS4, CCDC91, CCKBR, CCT6B, CD109, CD248, CDHR1, CDKN2A, CELA3A,
CEP85, CES3, CHMP1A, CIT, CMKLR1, CMPK2, COL19A1, COL1A1, COL3A1, COLQ, CPEB1, CR1L, CRHR2, CROCC, CSF1R, CSMD1, CSMD3, CSPG4, CUX1, CWC22, CXCR2, CYP7B1, DCLRE1B, DEFB119, DES,
DGCR2, DGKB, DHX34, DHX9, DLG1, DLX5, DNAH11, DNAH7, DNAJC30, DOCK5, DOK2, DOK7, DSEL, DYNC1I1, DZIP1, E2F7, ECE1, EEF2K, EFCAB8, EI24, EIF3B, EIF3J, EIF3L, EML3, ENGASE,
EPHA1, ERCC2, ERO1B, EXD3, EXO5, EYS, F9, FAHD2A, FASLG, FBXO24, FCGBP, FEM1A, FES, FHIP2A, FKBP8, FLG, FLG2, FLI1, FLNB, FUBP3, FYCO1, G3BP2, GALM, GALNT13, GALNT4,
GATB, GDAP2, GFM2, GGT1, GLG1, GNB4, GOLGB1, GPR149, GPR158, GPS2, GPX5, GRID1, GRM3, GSDMD, GTF2E2, GTF2H4, HAL, HAUS1, HAVCR1, HCN3, HDAC10, HECW1, HEG1, HGSNAT, HLA-C,
HMCN1, HOXD13, HPS3, HS6ST1, IFNG, IFT88, IL36R, IL38, ITGA6, KAT6A, KCNA4, KCNK1, KIAA0513, KLF8, KLHDC8A, KPRP, KRTAP10-12, KRTAP9-6, KTN1, LHCGR, LPL, LRP3, LRP4, LY75, MAP3K6,
MBNL1, METTL18, MIS18BP1, MMRN1, MTRF1, MUC12, MUC16, MUC19, MUC21, MUC4, MYC, MYH4, MYH8, MYH9, MYO1A, MYO7B, NAMPTP1, NAPSA, NCAM1, NCKAP5, NEB, NHEJ1, NPDC1, NTSR1, NUP205,
OLFML3, OPRD1, OR10G8, OR2L1P, OR4C6, OR51G2, OR5D13, OR5L1, OR9I1, PABIR3, PABPC4, PADI2, PAK5, PARPBP, PCDHB18P, PCP4, PDE1C, PDE4DIP, PDLIM7, PHF24, PHLPP1, PKHD1L1, PLCL2, PLEKHG4B, PLEKHO1,
POLR2B, POU5F1B, PPA2, PPP6R2, PRCC, PRKCA, PRPF31, PRPF40B, PRRX2, PSMC5, PTEN, PTPN13, PTPN4, PTPRU, PUS3, QSER1, RAD51AP2, RBAK, RBM38, RBM44, RBM47, RBMX, RCOR1, REG3A, RERE,
RIC8B, RIT1, RNF207, RPL10L, RPL19, RPL35A, RPL3L, RRP12, RUNX1T1, RUNX3, RUSC1, RYR1, SBF1, SCLT1, SCN3A, SCN4A, SDK1, SEMA3B, SEMG1, SERINC2, SERPING1, SFT2D2, SGIP1, SH3PXD2B, SHBG,
SHH, SIRPB2, SLAIN2, SLC16A14, SLC22A14, SLC22A16, SLC28A3, SLC30A7, SLC3A1, SLC9D1, SLF2, SMG6, SNED1, SON, SPATA16, SPATA21, SPEN, SRGAP3, SRRM2, SSH3, ST6GAL2, STAG2, STK17A, STRN, STXBP5L,
SUGP2, SUMF1, SUN1, SYDE1, SYNE2, SYT2, SYTL4, TAS1R2, TAS2R8, TBC1D5, TBL1XR1, TCEA2, TCHH, TDRD12, TEKT5, TFAP2A, TIE1, TM4SF18, TMEM132A, TMEM168, TMEM51, TNIP3, TOR3A, TP53, TPH1,
TPI1, TPR, TRAF6, TRIM35, TRIM58, TRIM64B, TRPC1, TRPM6, TRPV3, TSPYL2, TTLL4, TTLL7, UBR3, UBXN4, UGT2B4, UHRF2, UNC13C, UNC80, USP28, VARS2, VCX3B, VEPH1, VPS13A, VPS13C, WDFY4,
WNK4, YES1, ZKSCAN8, ZNF224, ZNF346, ZNF354C, ZNF487, ZNF492, ZNF516, ZNF540, ZNF618, ZNF778, ZSCAN18
